Bacterial UDP-N-acetylenolpyruvylglucosamine reductase (Bact murB)
Therapeutic Target Database, literature-reported target

Gene: Bact murB
Synonyms: UDP-N-acetylmuramate dehydrogenase; MurB
Class: Short-chain dehydrogenases reductase
Function: Cell wall formation.

Drugs by highest clinical status
Investigative: Flavin-Adenine Dinucleotide (inhibitor)
